OPM-2
Homo sapiens, Harmonizome dataset GDSC Cell Line Gene Expression Profiles

Set type: cell line
Association: gene-cell line associations by differential expression of gene across cell lines
Measurement: gene expression by microarray

High expression (272):
GPRC5D, NSD2, PMVK, DNAJC1, INPP4A, COMMD3, HAGH, HAX1, FGFR3, MYBPC2, TMCO1, TRAM1, KCNN3, MID1IP1, SCARB2, TNFRSF17, USP6, KIF21B, PTP4A3, UTP3, B4GALT3, ARHGEF12, MRPS14, GHITM, PRDM1,
CACYBP, UBE2Q1, SLC25A20, HBD, IGLC1, ITGB7, EAF2, HBB, CKS1B, UAP1, IFNAR2, CCR1, SEC63, ME2, MANEA, IRF4, SSR2, H2AC18, H1-2, RNF115, CD28, CDK2AP2, FAM30A, GPATCH2, RAB36,
EYA1, KLF13, IAPP, XPNPEP1, PPOX, SPCS1, TOR3A, ATF6, LIME1, SPCS3, SPCS2, HERPUD1, SEL1L, TXNDC5, ANP32E, BMI1, GAS2, FAM89B, H2BC6, P2RY6, ARF1, CENPE, H2BC11, AMPD1, RNF170,
SERPINA2, HSPA13, UBE2E1, ALG9, CKAP2, MPPED2, JCHAIN, BMP6, TMED10, USO1, DNAAF1, ITM2C, NEK2, AIFM1, KLF2, MEF2C, UFC1, PLP2, EHBP1L1, LDLRAP1, PDIA2, PEX11B, GON4L, PABPC4, DEDD,
DCTN3, SSR1, PSMD7, PRCC, IGL, SLAMF7, HSD17B12, AARS1, CTAG2, RELN, PIM2, SUPT3H, TMEM168, RHEB, RRM2, MORC1, SEC61B, BUB1, SF3B2, SLC38A1, CPEB3, GAPDHS, SHCBP1, AGK, CSRP3,
ZBTB38, CKLF, OR1F1, CPAP, DPM1, AGA, CLCNKB, STIM1, ZBP1, PTPRG, MAGEC1, ATF7IP, GPR63, MAGEA1, INSIG1, HOXA7, UBE2J1, TTLL7, TDRKH, MAF, CDCA3, CLK2, SRPRB, BIN2, ASPM,
H2AC11, NUMB, LOC81691, GUCY1A1, CENPN, CASP6, GYS1, SUB1, LBR, GRK6, THAP1, TENT5C, NUP62, EIF2AK3, MYBL1, USP21, PTEN, SNTB2, ELAVL1, CREG1, KHDC4, CALM3, DYRK4, XBP1, TCEA1,
CDKN1B, TSC22D3, SREBF1, ARID1A, MUS81, SDHAP1, CBX4, MAN1A1, SEC61G, H2AZ1, CD48, SAP30, RAP1GDS1, GPR171, POLR3B, MANF, RNF103, VPS37B, LILRB4, WDR41, DNAJB9, RRAGD, SSR4, MYF5, UQCRH,
MINPP1, TDO2, TRAF3IP3, SEC24D, FAM106A, DDX39A, ZNF44, EPRS1, CREB3L2, PPP1R2, XK, ACOXL, HNRNPU, CDYL, FLRT1, LEFTY2, H2AZ2, MRPL9, H3C4, H2BC17, GRIK4, ADAR, SPRR2B, MSTO1, APOL6,
PDE3B, SYNGR2, ABCD2, RAD17, PLAAT2, PLA2G1B, INHBE, SMC4, PAQR6, FNDC3A, HSPA14, ADAM29, NDUFV2, CCNG1, NRDC, PRRC2C, NAP1L2, MYOM2, SLC50A1, CTSO, NARS1, SRPRA, CHST12, NFIL3, ARMCX3,
SLC25A44, ENSA, CEACAM21, MTM1, CYP26A1, PKP2, H2BC12L, KIF11, GNG7, RAN, H2AC17, SLC16A7, H2AX, IL10RA, FOXO3, KDELR1, API5, IGFLR1, STT3A, ARHGEF2, CERK, POLR3C

Low expression (295):
VAT1, TLCD3A, GRN, NXPH4, KIFBP, XKR8, MRPS6, RPS6KA1, H2AC25, GLUL, RHBDF1, ALDH7A1, HACD1, TMPRSS15, SQSTM1, ATP1A1, WIPI2, PPT2, BAG2, SERINC5, CLIP2, DHRS7, HYAL2, GSN, IDUA,
RUSC1, PARP3, TSPO, AK1, MTCH1, SERPINB6, HDAC3, RPUSD2, PARP12, INPP5A, PLK3, MXRA7, DGUOK, SLC5A3, TRIM33, PLXNA3, SAV1, AHCYL1, NT5DC3, CUEDC1, UBA7, CHD3, SRC, RAB13, WDR55,
GPR153, DTX4, PLEKHM2, LRIG2, GPD2, PUF60, PXMP4, DOCK5, PEX6, MPO, AHDC1, CCL17, PEG10, TARBP2, PER3, WDR3, CDC37L1, HSPA1A, CCDC71, FLNB, PIK3C2B, GNAI3, IFT22, CRCP, SLC6A8,
DGKA, TNFRSF25, PAFAH1B3, IFT56, MATN1, MRPS28, LPP, PSAT1, GSTO1, OSBPL10, WDR47, SSH1, BTRC, PTPRO, NOD1, MAML1, CDK2AP1, PRRG1, MEST, MST1, SDC4, PHTF1, SNAPC1, KCNJ4, BBC3,
PACSIN2, GNAQ, PCYOX1, TBC1D1, ZNF365, CLDN8, MFN1, FBXW11, ZFHX2, EIF2AK1, RSBN1, LAMTOR5, BAZ2B, UNG, SPTLC2, OPLAH, MAP4K5, SMURF1, FAF1, WWTR1, STXBP3, RAP1A, HK1, ENO2, DLL3,
SCRIB, INPP1, COPG2IT1, ZMYM1, USP11, HERC5, DLG4, PSMC1, MAGED2, RNF44, HSPH1, ZSWIM1, VAMP5, CORO1B, CHD8, RAC1, PRDX1, INPP4B, SNX6, OR7E47P, PHGDH, CHRD, CNKSR1, TSEN34, IFNGR2,
CRISPLD2, CEPT1, TM7SF2, ADAM30, EMP2, SEMA4C, PIGZ, EGR3, SORL1, TFDP2, HTRA1, PRORP, PCGF2, NSUN5, ODAD2, C1QTNF1, TCF20, BNIP3, WDR45B, BTNL3, ASAP1-IT1, MRTFA, PRMT2, PDK2, ADM,
AGO1, DCLRE1B, TRPM6, RUFY1, MAPK8IP1, BFAR, CRTC3, SMS, EFNA1, ARSA, SEMA4G, HTN1, AKR1A1, APH1B, LMCD1, ABR, CD99, CCDC57, ARHGEF10, CSDE1, CD101, FPR2, TMEM45A, STMN3, ZNF614,
AKAP7, AKR1C1, RAB11FIP5, COL3A1, SEMA3C, STK25, REPS1, MAFF, TPM2, PIK3R5, DENND5A, ADORA3, KIF3C, EGF, CCDC93, PRSS23, PKNOX2, TAX1BP3, VPS8, ZNF629, SYNM, HSPBAP1, TGM2, TCEAL9, HCG4B,
UBE2Z, TM4SF5, OLIG2, ZNF79, COLGALT1, RNF216, PLA2G7, GAL3ST4, DNAAF5, DNAJC13, PTK2, CEBPZ, RBMS3, AMIGO2, GLRB, SALL2, GSS, DENND2B, ZDHHC18, NARS2, ARMC1, ZBTB6, SLC27A5, TAB2, TSPAN14,
TSPAN6, SHOX2, CAVIN1, PCYT1A, DUSP9, DUSP14, NKX3-1, POU2F3, KLHL22, ADNP2, HSF2BP, CTSF, MERTK, ACP3, DNMBP, TFRC, ASPHD1, DUSP1, NFKBIL1, MTERF3, PTGES, KLHL23, PLSCR4, GPX1, PARVA,
MICAL3, TP53I3, FAM50B, ZNF112, HOXB9, SH3BP5, DPH5, SV2C, NTRK2, RPL23AP7, WDR77, GIT1, TBC1D22B, TMEM163, BCL7A, USP4, CLK4, CPA4, CLDN18, ABCC1
